microRNA set: Chemical carcinogenesis
Species: Homo sapiens
Database: miEAA, miRPathDB KEGG mature

microRNAs (7):
hsa-miR-152-5p, hsa-miR-182-3p, hsa-miR-376c-3p, hsa-miR-4645-3p, hsa-miR-548u, hsa-miR-597-3p, hsa-miR-6509-3p
